sea-blue histiocytosis
Homo sapiens, Alliance of Genome Resources disease annotations

A sphingolipidosis characterized by dysfunctional metabolism of sphingolipids.

Identifier: DOID:4423
Synonyms: sea-blue histiocyte disease; sea-blue histiocyte diseases; sea-blue histiocyte syndrome; sea-blue histiocytoses
Parent terms: is a sphingolipidosis; is a non-Langerhans-cell histiocytosis; is a Dyslipidemias
Evidence codes: IAGP association of genotype and phenotype

Associated genes (1):
- APOE (apolipoprotein E): implicated, IAGP
